pontocerebellar hypoplasia type 13
Xenopus laevis, Alliance of Genome Resources disease annotations

A pontocerebellar hypoplasia characterized by global developmental delay, impaired intellectual development with absent speech, microcephaly, and progressive atrophy of the cerebellar vermis and brainstem that has material basis in homozygous or compound heterozygous mutation in the VPS51 gene on chromosome 11q13.1.

Identifier: DOID:0112332
Synonyms: PCH13; VPS51-related condition
Parent terms: is a autosomal recessive disease; is a pontocerebellar hypoplasia
Evidence codes: IEA electronic annotation

Associated genes (2):
- vps51.L (VPS51 GARP complex subunit L homeolog): implicated via orthology, IEA based on VPS51 (Hsa)
- vps51.S (VPS51 GARP complex subunit S homeolog): implicated via orthology, IEA based on VPS51 (Hsa)
